Organism: Mus musculus
Source: MSigDB 2026.2.Mm, GO molecular function

Members (6):
Flt1, Flt4, Kdr, Nrp1, Nrp2, Pdgfra

Gene set: GOMF_VASCULAR_ENDOTHELIAL_GROWTH_FACTOR_RECEPTOR_ACTIVITY
vascular endothelial growth factor receptor activity
Exact source: GO:0005021
